# BFTC905

Organism: Homo sapiens
Source: Harmonizome dataset CCLE Cell Line Gene Expression Profiles
Set type: cell line
Association: gene-cell line associations by differential expression of gene across cell lines
Measurement: gene expression by microarray

High expression (171):
OASL, DUOXA2, FCGR3B, HES1, FOXJ3, ETV3, TYSND1, DNAJA2, JUNB, PABPC4, ZNF691, PPCS, DOCK6, DDX60, ZNF440, IER2, ZC3HAV1, AKIRIN1, PSEN1, LDLR, DUOX2, FMO9P, BAG5, ATP6V1C2, RAD23A,
TMEM41A, NDUFS5, EFCAB14, ZMPSTE24, CAP1, RLF, ZNF750, MXD1, AQP3, IGF2BP2, CFAP263, PPIE, KLF3, LIAS, HAS3, NOB1, PUDP, TNNT3, FAM222B, FIBP, ESX1, IRF6, IFNL1, IFIT2, TBL1XR1,
CX3CL1, ZFP91, ABITRAM, H19, DUSP5, USP14, SNX31, SF3B2, DUS2, TRMT112, TDRD5, RPL35A, PPP6R3, TCN1, N4BP1, NFYC, NSMAF, YES1, VPS35, MSMB, KLF4, CXCL10, ACVR1C, DPP3, NDUFV1,
STN1, TBC1D8, SMCHD1, TRIT1, HSD17B3, WDR74, MIR205HG, PLLP, MACF1, HEATR3, NUDT2, NR2E1, ARAP1, TP63, ANO1, GSDMC, SOX7, SLC14A1, ACE2, MAP3K9, OLA1, MFSD2A, IL33R, GRHL2, SART1,
PPT1, ZFP69B, SAT1, CCL22, FBXW9, GLUD1, EGR1, PIGA, NF1, LRRC41, IER5, BCL10, BHLHE40, CCL17, S100A9, ATF3, ZSCAN4, LRRC8A, CDH8, NSRP1, FZD6, BANF1, NCOA7, NIP7, PTHLH,
STX6, EEF1A1, HES2, DUSP7, LMLN, C1orf50, E2F4, KDM2A, CITED4, ZDHHC5, LOC645321, FXR1, ERMAP, SIRT5, PAK6, EIF5, ALG3, PDCD10, STOML2, MLYCD, TMEM134, GJB6, CA10, NIPAL4, GOSR1,
NRARP, NCBP2, PTK2, CDIN1, CXCL11, ACOXL, MYC, LIN28B, TTC5, TMEM231, SLC71A1, IL36RN, CARM1, SEMA4B, ZDHHC7, CLTRN, CDCA4, RPL8, VCP, SOWAHC, WARS1

Low expression (153):
SLC26A10P, CFAP100, NKAPL, HELQ, SIX6, DIPK2A, CCL23, DHFR2, LOC339298, DNAJC30, NACAD, CRHR1, NCOR2, SLC66A2, PAK5, DCTPP1, ASB16-AS1, XPNPEP2, CLN8, ZNF75A, PDE3A, DNAAF6, OR2S2, TRNAU1AP, LOC100506271,
ACAD9, IGSF21, ZMYND10, FAM24B, NDUFC1, CSTF3, DLGAP2, SLC25A51, EXOC3-AS1, KALRN, YJEFN3, MRM3, ZNF576, TMX4, LRP5L, NDUFB6, NUDT16L1, BORCS8, TLR7, MXD3, CALM3, TAS1R1, MELK, CRYBB2, DRC2,
TXNL1, HS3ST3B1, INSL6, IQSEC2, SNAPC3, NTAN1, PRMT9, TRIML2, RABAC1, DSPP, NUMBL, MRPL53, LYSMD3, TIMM21, GK, IGLON5, CEP63, PSORS1C3, LOC286437, KAT2B, CFAP206, PYHIN1, INSYN1, LAT, NUCB2,
ELMOD2, MSLN, SNX4, APLP1, PMVK, H1-2, FAM66C, PROCA1, HCFC2, MRPS18C, TCTA, TLX2, LRAT, GABRA5, SRARP, GARIN2, ATP6AP1, LRRC7, SPEF1, PLA2G2D, LOC644656, LOC340107, PIGY, NR0B1, PEX5L-AS2,
FAM111A, LY6H, SSX1, CNPY4, DNTT, SH2D3C, HSD17B10, PHF7, ROBO4, CFAP410, ASXL3, MMAA, PLA2G4C, SLC25A35, PCP4, RRAGA, SLC12A7, CD79B, PSORS1C2, PRX, C3orf18, APOA2, JCHAIN, INS, BARHL1,
PAX8, LOC441204, ANAPC10, USP38, HHIPL2, LINC01023, C8orf34, CYMP, CLDND2, TMEM50B, GGT5, TMEM175, CLUL1, LOC644135, LOC286359, LOC100506302, SLC26A1, IL22RA2, SHCBP1L, HDAC8, ADORA1, ZNF500, SULT2A1, TMEM239, HEXA-AS1,
ARMC12, CENPI, ATPSCKMT
